GO term: formaldehyde biosynthetic process
Species: Macaca mulatta
Database: Gene Ontology annotations
Description: The chemical reactions and pathways resulting in the formation of formaldehyde (methanal, H2C=O), the simplest aldehyde.
Identifier: GO:0046293
Synonyms: formaldehyde anabolism; formaldehyde biosynthesis; formaldehyde formation; formaldehyde synthesis; methanal biosynthesis; methanal biosynthetic process
Parent terms: is a small molecule biosynthetic process; is a aldehyde biosynthetic process; is a formaldehyde metabolic process
Aspect: biological process
Evidence codes: IEA electronic annotation

Genes annotated directly (1):
- KDM3A (lysine demethylase 3A): involved in, IEA
